# future spinal cord neural fold

Organism: Mus musculus
Source: Alliance of Genome Resources curated wild-type expression
Aspect: anatomical structure

Genes expressed here (74):
- Nrp2 (neuropilin 2): (TS13, RNA in situ) PMID:17443771; (TS12, RNA in situ) PMID:17443771
- Gpc4 (glypican 4): (TS14, RNA in situ) PMID:15830372
- Lztr1 (leucine-zipper-like transcriptional regulator, 1): (TS11, RNA in situ) PMID:14613977
- Cdh11 (cadherin 11): (TS14, RNA in situ) PMID:7750650
- Hoxb6 (homeobox B6): (TS14, RNA in situ) PMID:1685115
- Olfm1 (olfactomedin 1): (TS11, RNA in situ) PMID:12385760
- Zic2 (zinc finger protein of the cerebellum 2): (TS13, immunohistochemistry) PMID:17490632
- Fgfr1 (fibroblast growth factor receptor 1): (TS12, RNA in situ) PMID:1321062
- Boc (BOC cell adhesion associated, oncogene regulated): (TS11, RNA in situ) PMID:11891987
- Ptk7 (PTK7 protein tyrosine kinase 7): (TS13, immunohistochemistry) PMID:20215345
- Cdh1 (cadherin 1): (TS13, immunohistochemistry) PMID:20215345
- Crabp1 (cellular retinoic acid binding protein I): (TS13, RNA in situ) PMID:1849812
- Gjc1 (gap junction protein, gamma 1): (TS12, RNA in situ) PMID:10381888
- Hsd17b12 (hydroxysteroid (17-beta) dehydrogenase 12): (TS13, knock-in reporter) PMID:20130115
- Snrk (SNF related kinase): (TS12, RNA in situ) PMID:12234663
- Pou5f1 (POU domain, class 5, transcription factor 1): (TS11, immunohistochemistry) PMID:19147497; (TS12, immunohistochemistry) PMID:28322735; 1 more
- Sfn (stratifin): (TS12, RNA in situ) PMID:14613977
- Dlx5 (distal-less homeobox 5): (TS13, RNA in situ) PMID:10433912; (TS12, RNA in situ) PMID:10433912
- Hoxb3 (homeobox B3): (TS14, RNA in situ) PMID:1685115
- Cyp26a1 (cytochrome P450, family 26, subfamily a, polypeptide 1): (TS11, RNA in situ) PMID:10354487
- Tal1 (T cell acute lymphocytic leukemia 1): (TS13, immunohistochemistry) PMID:8118024
- Hoxb4 (homeobox B4): (TS14, RNA in situ) PMID:1685115
- Hmgb1 (high mobility group box 1): (TS13, RNA in situ) PMID:8180479
- Nkx1-2 (NK1 homeobox 2): (TS11, RNA in situ) PMID:7669696
- Zic3 (zinc finger protein of the cerebellum 3): (TS13, immunohistochemistry) PMID:17490632
- Vangl1 (VANGL planar cell polarity 1): (TS13, RNA in situ) PMID:25038043
- Gja1 (gap junction protein, alpha 1): (TS13, RNA in situ) PMID:14729836
- Trim71 (tripartite motif-containing 71): (TS13, RNA in situ) PMID:26057209
- Tfap2a (transcription factor AP-2, alpha): (TS13, RNA in situ) PMID:1989904
- Htr2b (5-hydroxytryptamine (serotonin) receptor 2B): (TS12, RNA in situ) PMID:9165122
- Sox1 (SRY (sex determining region Y)-box 1): (TS12, immunohistochemistry) PMID:9550729
- Epor (erythropoietin receptor): (TS12, immunohistochemistry)
- Erbb3 (erb-b2 receptor tyrosine kinase 3): (TS13, RNA in situ) PMID:25038043
- Tenm4 (teneurin transmembrane protein 4): (TS11, RNA in situ) PMID:12915301
- Hoxb9 (homeobox B9): (TS14, RNA in situ) PMID:1685115
- Msx1 (msh homeobox 1): (TS14, RNA in situ) PMID:1680043
- Gbx2 (gastrulation brain homeobox 2): (TS13, RNA in situ) PMID:8601031
- Frat1 (frequently rearranged in advanced T cell lymphomas): (TS12, knock-in reporter) PMID:10534617
- Nr5a1 (nuclear receptor subfamily 5, group A, member 1): (TS11, immunohistochemistry) PMID:19147497
- Hoxb8 (homeobox B8): (TS14, RNA in situ) PMID:1685115
- Ppt1 (palmitoyl-protein thioesterase 1): (TS12, RNA in situ) PMID:10611498
- Rhbdl3 (rhomboid like 3): (TS12, RNA in situ) PMID:11900977
- Tsc22d1 (TSC22 domain family, member 1): (TS13, RNA in situ) PMID:10473130
- Gadd45g (growth arrest and DNA-damage-inducible 45 gamma): (TS14, RNA in situ) PMID:21843656
- Cdon (cell adhesion associated, oncogene regulated): (TS13, RNA in situ) PMID:10974670
- Foxa2 (forkhead box A2): (TS13, RNA in situ) PMID:11668681
- Hoxb5 (homeobox B5): (TS14, RNA in situ) PMID:1685115
- Uchl3 (ubiquitin carboxyl-terminal esterase L3 (ubiquitin thiolesterase)): (TS13, RNA in situ) PMID:10713173
- Gdf11 (growth differentiation factor 11): (TS14, RNA in situ) PMID:10072786; (TS13, RNA in situ) PMID:10072786
- Tenm3 (teneurin transmembrane protein 3): (TS11, RNA in situ) PMID:12915301
- Rbp1 (retinol binding protein 1, cellular): (TS13, RNA in situ) PMID:1849812
- Bmp7 (bone morphogenetic protein 7): (TS14, RNA in situ) PMID:19393343
- Tcf12 (transcription factor 12): (TS12, RNA in situ) PMID:15018808
- Foxa1 (forkhead box A1): (TS14, RNA in situ) PMID:8187630
- Ahnak (AHNAK nucleoprotein): (TS14, immunohistochemistry) PMID:14516657
- Hoxb7 (homeobox B7): (TS14, RNA in situ) PMID:1685115
- Adh7 (alcohol dehydrogenase 7 (class IV), mu or sigma polypeptide): (TS14, RNA in situ) PMID:8621625
- Spint2 (serine protease inhibitor, Kunitz type 2): (TS13, knock-in reporter) PMID:19592578
- Vangl2 (VANGL planar cell polarity 2): (TS13, immunohistochemistry) PMID:20215345; (TS13, RNA in situ) PMID:25038043; 1 more
- Qki (quaking, KH domain containing RNA binding): (TS11, RNA in situ) PMID:8589716
- Tfap2c (transcription factor AP-2, gamma): (TS13, RNA in situ) PMID:8808408
- Nes (nestin): (TS11, immunohistochemistry) PMID:19147497
- Or52e19b (olfactory receptor family 52 subfamily E member 19B): (TS13, immunohistochemistry) PMID:26116001
- Foxd3 (forkhead box D3): (TS13, RNA in situ) PMID:9767163
- Pou2f1 (POU domain, class 2, transcription factor 1): (TS11, immunohistochemistry) PMID:19147497
- Sall1 (spalt like transcription factor 1): (TS12, RNA in situ) PMID:14613977
- Pdgfra (platelet derived growth factor receptor, alpha polypeptide): (TS13, immunohistochemistry) PMID:14699583
- Rarg (retinoic acid receptor, gamma): (TS13, RNA in situ) PMID:10842077; (TS13, RNA in situ) PMID:2161730; 1 more
- Ncam1 (neural cell adhesion molecule 1): (TS12, RNA in situ) PMID:8330525
- Nog (noggin): (TS13, RNA in situ) PMID:16894609; (TS12, RNA in situ) PMID:19393343
- Fzd3 (frizzled class receptor 3): (TS13, RNA in situ) PMID:10559494
- Pax6 (paired box 6): (TS11, RNA in situ) PMID:7669696
- Pax3 (paired box 3): (TS14, RNA in situ) PMID:8155581; (TS13, RNA in situ) PMID:7911756
- Sox2 (SRY (sex determining region Y)-box 2): (TS11, immunohistochemistry) PMID:19147497

Further genes annotated to more specific terms (7):
Dach1, Hoxb1, Myh10, Myh9, Snai1, Sox10, Sox9

Identifier: EMAPA:16162
Parent terms: is a neural fold; part of future spinal cord neural plate
Child terms with annotated genes: future spinal cord neural crest (10)
